Organism: Drosophila melanogaster
Source: Alliance of Genome Resources curated wild-type expression

Genes expressed here (3):
- Oamb (Octopamine receptor in mushroom bodies): (adult stage, in situ reporter) PMID:32060912
- TyrR (Tyramine receptor): (adult stage, in situ reporter) PMID:25743690
- Octbeta2R (Octopamine beta2 receptor): (adult stage, in situ reporter) PMID:32060912

Structure: posterior superior medial protocerebrum
Region of the superior medial protocerebrum posterior to the fan-shaped body.
Identifier: FBbt:00040063
Synonyms: posterior SMP; PSMP
Parent terms: is a synaptic neuropil subdomain; part of superior medial protocerebrum
